Organism: Homo sapiens
Source: Harmonizome dataset DisGeNET Gene-Disease Associations
Set type: disease
Association: gene-disease associations curated from genetic association studies
Measurement: genetic association by data aggregation from genome-wide association and other genetic association studies

Genes (33):
ABCA12, ALDH3A2, ALOX12B, ALOXE3, CERS3, COL17A1, COL4A3, COL4A4, COL4A5, COL7A1, ELP1, FERMT1, FGFR2, FOXC2, FOXE3, GJB2, GJB6, GNPTAB, HLA-B, IKZF1, KIFBP, MBTPS2, MMP1, NIPAL4, PNPLA1,
PRDM5, SLC39A4, SPINT2, TGFBI, TGM1, TP63, TWIST2, ZNF469

Gene list: Corneal Erosion
An erosion or abrasion of the cornea's outermost layer of epithelial cells. (Human Phenotype Ontology, HP_0200020)
Link: https://www.disgenet.org/browser/0/1/0/C0392163
